microRNA set: Purg
Species: Mus musculus
Database: miEAA, NPInter mature

microRNAs (8):
mmu-miR-21a-3p, mmu-miR-21c, mmu-miR-25-3p, mmu-miR-32-5p, mmu-miR-363-3p, mmu-miR-367-3p, mmu-miR-92a-3p, mmu-miR-92b-3p
